KLHL24 (Homo sapiens): relations recorded in MSigDB transcription factor motif sets

KLHL24 has its expression controlled by FOXC1; FOXF2; FOXO4; LEF1; PTF1A; SP1; SREBF1; TCF3.